Disease: Chondromalacia
Species: Homo sapiens
Database: DisGeNET, curated associations
UMLS: C0085700
Class: Disease or Syndrome

Associated genes (6):
- COL2A1 (collagen type II alpha 1 chain): score 0.30; CTD; 1 papers
- COL11A2 (collagen type XI alpha 2 chain): score 0.30; CTD; 1 papers
- EDN1 (endothelin 1): score 0.30; CTD; 1 papers
- FGF14 (fibroblast growth factor 14): score 0.30; CTD; 1 papers
- GATA2 (GATA binding protein 2): score 0.30; CTD; 1 papers
- NPPC (natriuretic peptide C): score 0.30; CTD; 1 papers
